GO term: TCR signalosome
Species: Rattus norvegicus
Database: Gene Ontology annotations
Description: A multi-protein complex containing at least the T-cell receptor complex and the LAT (linker for activation of T cells) scaffold protein. Also contains a variety of signaling proteins including co-receptors, kinases, phosphatases and adaptors such as CD8. Connects events on the plasma membrane to distal signaling cascades to ultimately modulate T cell biology.
Identifier: GO:0036398
Synonyms: LAT signalosome; linker for activation of T cells signalosome
Parent terms: is a protein-containing complex
Aspect: cellular component
Evidence codes: IBA biological aspect of ancestor; IEA electronic annotation; ISO sequence orthology

Genes annotated directly (3):
- Itpr1 (inositol 1,4,5-trisphosphate receptor, type 1): part of, ISO
- Lat (linker for activation of T cells): is active in, ISO | part of, IBA
- Lcp2 (lymphocyte cytosolic protein 2): part of, IBA; IEA; ISO
